# lower respiratory tract disease

Organism: Rattus norvegicus
Source: Rat Genome Database disease ontology annotations
Further genes annotated only to more specific terms: 7585
Evidence codes: ISO sequence orthology

A respiratory system disease which involves the lower respiratory tract.

Genes annotated directly (1):
- Fut2 (fucosyltransferase 2): onset, ISO PMID:30376117

Identifier: DOID:0050161
Parent terms: is a respiratory system disease
Child terms with annotated genes: bronchial disease (2840); pleural disease (121); lung disease (7559); XEROSIS AND GROWTH FAILURE WITH IMMUNE AND PULMONARY DYSFUNCTION SYNDROME (1)
